Organism: Homo sapiens
Source: ChEA3 tissue library, upper GI
Content: genes co-expressed with the factor in samples of this tissue

Co-expressed genes (300):
C3, BLTP2, ZHX3, KMT2D, DGCR8, AOX1, LRP1, ADAM15, TBC1D16, NPR1, UBR4, ABCC1, NACC2, KLF9, SCARA5, CDC42BPB, IGF2R, CASZ1, ANO2, PTPRS, GPX3, GSN, KLF13, VWF, KL,
HSPG2, MGAT5, SAMHD1, FOSL2, SNX19, ZNF106, ADAMTS15, JADE2, ARPC3P1, EIF4EBP2, GALNT15, EHBP1L1, VPS13D, HUWE1, VIT, HTT, KIF1C, PKP4, STAT3, PACS1, LAMA2, PACSIN2, EIF4G2, DDX39B, MAPKAPK2,
ADCY3, ZBTB7B, LAMC1, SETD3, RAPGEF1, A4GALT, DPP9, CBX7, NOP53, OPN1SW, MED13L, MICALL1, MFGE8, GATA2, SKI, PKD1, DYNC1H1, CRIM1, UBE4B, VMP1, NRROS, TRRAP, HLA-E, PPTC7, PTGS1,
ADCY9, TLN1, ARHGAP35, AHNAK2, CELSR2, SLC36A1, PNPLA6, ZNF75A, ILRUN, IL4R, SBF1, SPSB1, SORT1, ITGA5, CCNL1, FKBP5, PCDHGA12, PCNX1, LONRF1, RP11-701H24.9, ATP2A2, MAOB, EIF4A1, NDST1, ME1,
RNF213, MAMDC2, PTPN11, C4A, HRCT1, PPP1R16B, TNXB, SBNO2, ACTN1, ITGAV, FBXL14, RABGGTB, SPTAN1, TACC1, TRAK2, PHB2, MCM9, PODN, PRPF8, KBTBD4, MYO1C, PTPRB, SERPINA3, MTRNR2L4, IL13RA1,
SIAE, DLST, PPP1R12C, LLGL1, AHNAK, GLUL, MAOA, FKBP8, NOP56, ZZEF1, BLTP3A, ACP5, ZC3H7B, ARFGEF2, PLXNA1, KRT8P39, ZNF768, RBMX, MUS81, ZFYVE9, PCDHGC5, MAPK11, AP2B1, UBAP2, ITGB3,
GGT1, EEF2, TRAF1, RNF169, RP11-295K3.1, TENT5B, GAS6, ZC3H4, EIF4A2, PYGB, IQGAP1, HIPK3, AQP1, GAS2L1, TMC5, CSKMT, ARRDC4, LMTK2, GNL3, ABLIM1, UBAP2L, CPA3, CMTM4, PLXND1, F8,
TGFBR2, DAB2IP, C4B, ARHGEF11, SGK1, A2M, MEIS3P1, RANBP1, EEF1A1P11, FAM53B, CHPF2, AMBRA1, CTSD, ESYT2, TPSAB1, TAPBP, FURIN, EDEM1, CD163, FBXW5, SUN2, CTC1, ZYX, MEPCE, ACACB,
GRAMD4, ACTN2, MGAT4B, DNAJC5, NCKAP1, ZBTB16, IGSF9B, CCAR1, ELK4, SYNPO, SIGLEC1, DOCK9, RUBCN, RP11-320L11.2, EOGT, DENND11, SRCAP, SCAND3, RASSF3, DYSF, WBP1, FEM1B, GPNMB, SORBS1, MYO1E,
PCNX3, PDXK, NXPH3, UBE3C, HES7, FBXO31, HIPK2, COL4A4, USP44, SLC1A7, MTND4P12, ATP11B, CNOT1, SQOR, AL135787.1, NR2C2, FLNA, SMG1P4, BCR, CSDE1, NEDD8-MDP1, PALLD, PDK4, TRIM26, ARHGEF37,
LRP10, CEP170B, THBD, BICD2, USP54, TDRD7, TOM1L2, NPLOC4, CTDSP2, MEDAG, PLIN4, MAFK, SLC39A14, IGHD, MOB3C, ZFYVE26, DKC1, ACTN4, GCN1, PRELP, SH3BP4, TPSD1, ETS1, HIPK1, AC000078.5,
TMEM129, SLAMF8, SLC38A1, PTGIS, BIVM-ERCC5, STK40, ATL3, KIAA0513, NOP58, LRPPRC, PCDH1, IGHV3-13, PRUNE2, TAOK2, PCDHGB7, ANKRD33B, TBC1D2B, HMGN4, ITGA7, DOCK6, PKD1P5, RP11-162P23.2, RP11-343C2.11, SH3D19, ZBTB47

Transcription factor: EPAS1 (endothelial PAS domain protein 1)
